Nitrosomonas europaea ATCC 19718: curated Gene Ontology annotations
Source: UniProt-GOA
Evidence codes: EXP inferred from experiment; IDA direct assay; IEP expression pattern; IMP mutant phenotype; IPI physical interaction; ISS sequence or structural similarity

anaerobic respiration, using ammonium as electron donor (biological process, GO:0019331)
- hao1 (Hydroxylamine oxidoreductase): involved in, IDA PMID:9453157

protein homotrimerization (biological process, GO:0070207)
- hao1: involved in, IDA PMID:24302732

23S rRNA pseudouridine(1911/1915/1917) synthase activity (molecular function, GO:0160140)
- rluD (Ribosomal large subunit pseudouridine synthase D): enables, ISS

DNA-binding transcription repressor activity (molecular function, GO:0001217)
- fur1 (Ferric uptake regulation protein): enables, IEP PMID:21338516

L-aspartate:2-oxoglutarate transaminase activity (molecular function, GO:0004069)
- aatA (Aspartate/prephenate aminotransferase): enables, EXP PMID:24302739

L-glutamate:prephenate transaminase activity (molecular function, GO:0033854)
- aatA: enables, EXP PMID:24302739

ammonia monooxygenase activity (molecular function, GO:0018597)
- amoB1 (Ammonia monooxygenase beta subunit): enables, EXP PMID:19453274
- amoA1 (Ammonia monooxygenase alpha subunit): enables, EXP PMID:19453274

heme binding (molecular function, GO:0020037)
- hao1: enables, IDA PMID:24302732

hydroxylamine dehydrogenase activity (molecular function, GO:0140305)
- hao1: enables, EXP PMID:6289867; enables, EXP PMID:24302732

hydroxylamine oxidase activity (molecular function, GO:0047991)
- hao1: enables, IDA PMID:836796

hydroxylamine oxidoreductase activity (molecular function, GO:0033740)
- hao1: enables, IDA PMID:24302732

identical protein binding (molecular function, GO:0042802)
- hao1: enables, IDA PMID:24302732
- Rh50 (Ammonium transporter AmtB-like domain-containing protein): enables, IPI with UniProtKB:Q82X47 PMID:18032606; enables, IPI with UniProtKB:Q82X47 PMID:18040042

inorganic triphosphate phosphatase activity (molecular function, GO:0050355)
- NE1496 (Inorganic triphosphatase): enables, IDA PMID:21840996

monooxygenase activity (molecular function, GO:0004497)
- amoA1: enables, IDA PMID:8458839; enables, IDA PMID:16349014; enables, IMP PMID:9642187

oxidoreductase activity (molecular function, GO:0016491)
- hao1: enables, IDA PMID:227845

protein homodimerization activity (molecular function, GO:0042803)
- hemF (Oxygen-dependent coproporphyrinogen-III oxidase): enables, ISS

sucrose synthase activity (molecular function, GO:0016157)
- ss2 (Sucrose synthase): enables, EXP PMID:26013491; enables, EXP PMID:25846332

transcription cis-regulatory region binding (molecular function, GO:0000976)
- fur1: enables, IEP PMID:21338516

anammoxosome (cellular component, GO:0044222)
- hao1: located in, ISS

cytoplasm (cellular component, GO:0005737)
- rluD: located in, ISS
- amoB1: located in, EXP PMID:19453274
- amoA1: located in, EXP PMID:19453274
- sdhE (FAD assembly factor SdhE): located in, ISS
- petC (Ammonia monooxygenase gamma subunit): located in, EXP PMID:19453274

plasma membrane (cellular component, GO:0005886)
- amoB1: located in, EXP PMID:19453274
- amoA1: located in, EXP PMID:19453274
- petC: located in, EXP PMID:19453274

protein-DNA complex (cellular component, GO:0032993)
- fur1: part of, IEP PMID:21338516
